Organism: Homo sapiens
Source: DSigDB
Evidence: text mining of abstracts

Genes named with it (5):
- F3 (coagulation factor III, tissue factor): PMID 19833621, 22652560, 23438563, 21902659, 19719819, 21488155
- PF4V1 (platelet factor 4 variant 1): PMID 23991928, 24703295, 21316987, 23321376, 23296239, 22160026
- PLAT (plasminogen activator, tissue type): PMID 23189025, 21048101, 22223235, 20353743, 22843196, 23377239
- F9 (coagulation factor IX): PMID 24732894, 21445339, 22329977, 20663996, 24179672, 23440521
- TFRC (transferrin receptor): PMID 22649241, 21803126, 21803126, 22841818, 21564089, 23964923

Compound: Argatroban monohydrate
